Relations of Homo sapiens SIGLEC14 in curated interaction databases, through Pathway Commons

SIGLEC14 interacts with TYROBP (IntAct/HPRD) [PMID 17012248].